SHC1 events in EGFR signaling
Rattus norvegicus, Reactome, Enrichment Map gene sets

Identifier: 10184793
Note: members projected from human orthologs

Genes (13):
- Egf (epidermal growth factor)
- Sos1 (SOS Ras/Rac guanine nucleotide exchange factor 1)
- Hbegf (heparin-binding EGF-like growth factor)
- Nras (NRAS proto-oncogene, GTPase)
- Areg (amphiregulin)
- Tgfa (transforming growth factor alpha)
- Kras (KRAS proto-oncogene, GTPase)
- Shc1 (SHC adaptor protein 1)
- Grb2 (growth factor receptor bound protein 2)
- Hras (HRas proto-oncogene, GTPase)
- Egfr (epidermal growth factor receptor)
- Ereg (epiregulin)
- Btc (betacellulin)
